Organism: Xenopus laevis
Source: Alliance of Genome Resources disease annotations
Evidence codes: IEA electronic annotation

Associated genes (2):
- mybpc3.S (myosin binding protein C3 S homeolog): implicated via orthology, IEA based on MYBPC3 (Hsa)
- mybpc3.L (myosin binding protein C3 L homeolog): implicated via orthology, IEA based on MYBPC3 (Hsa)

Disease: dilated cardiomyopathy 1MM
A dilated cardiomyopathy that has material basis in heterozygous mutation in the MYBPC3 gene on chromosome 11p11.
Identifier: DOID:0081158
Synonyms: CMD1MM; Left Ventricular Noncompaction 10; LVNC10
Parent terms: is a autosomal dominant disease; is a Dilated Cardiomyopathy with Left Ventricular Noncompaction
